Organism: Mus musculus
Source: CellMarker 2.0
Tissue: Undefined
Condition: normal

Marker genes (16):
- Itgam (integrin alpha M): company (PMID ); experiment (PMID 23988898)
- Csf1r (colony stimulating factor 1 receptor): company (PMID )
- Stx11 (syntaxin 11): experiment (PMID 30902100)
- Kcna5 (potassium voltage-gated channel, shaker-related subfamily, member 5): experiment (PMID 30902100)
- Ly6c2 (lymphocyte antigen 6 family memberC2): experiment (PMID 35112806)
- Ly6c1 (lymphocyte antigen 6 family member C1): experiment (PMID 33031383)
- Cst3 (cystatin C): review (PMID 32746932)
- Fcgr1 (Fc receptor, IgG, high affinity I): reported as CD64; experiment (PMID 33031383)
- Cx3cr1 (C-X3-C motif chemokine receptor 1): company (PMID ); experiment (PMID 33031383)
- Fcgr4 (Fc receptor, IgG, low affinity IV): experiment (PMID 35048121)
- S100A12: experiment (PMID 30902100)
- Aldh2 (aldehyde dehydrogenase 2, mitochondrial): review (PMID 34103073)
- Cd14 (CD14 antigen): experiment (PMID 33566112)
- Cfp (complement factor properdin): experiment (PMID 30902100)
- Iba1 (induction of brown adipocytes 1): review (PMID 31835035)
- Treml4 (triggering receptor expressed on myeloid cells-like 4): experiment (PMID 35091454)

Cell type: Monocyte, Undefined
Cell Ontology: CL:0000576
Papers: Epigallocatechin gallate (EGCG), influences a murine WEHI-3 leukemia model in vivo through enhancing phagocytosis of macrophages and populations of T- and B-cells. In vivo (Athens, Greece) 2013 (PMID 23988898) | EmptyDrops: distinguishing cell from empty droplets in droplet-based single-cell RNA sequencing data. Genome biology 2019 (PMID 30902100) | Cross-Species Single-Cell Analysis Reveals Divergence of the Primate Microglia Program. Cell 2019 (PMID 31835035) | Knowledge-primed neural networks enable biologically interpretable deep learning on single-cell sequencing data. Genome biology 2020 (PMID 32746932) | Oxidative Stress Product, 4-Hydroxy-2-Nonenal, Induces the Release of Tissue Factor-Positive Microvesicles From Perivascular Cells Into Circulation. Arteriosclerosis, thrombosis, and vascular biology 2020 (PMID 33028097) | Network analysis of transcriptomic diversity amongst resident tissue macrophages and dendritic cells in the mouse mononuclear phagocyte system. PLoS biology 2020 (PMID 33031383) | Analysis of classical neutrophils and polymorphonuclear myeloid-derived suppressor cells in cancer patients and tumor-bearing mice. The Journal of experimental medicine 2021 (PMID 33566112) | BUTTERFLY: addressing the pooled amplification paradox with unique molecular identifiers in single-cell RNA-seq. Genome biology 2021 (PMID 34103073)
